# ankylosing spondylitis

Organism: Caenorhabditis elegans
Source: Alliance of Genome Resources disease annotations
Evidence codes: IEA electronic annotation

An arthritis that results in inflammation in the joints of the spine and pelvis. The disease has symptom pain, has symptom stiffness in the spine, has symptom stiffness in the neck, has symptom stiffness in the hips, has symptom stiffness in the jaw and has symptom stiffness in the rib cage.

Associated genes (9):
- W01C8.5 (DM13 domain-containing protein): marker via orthology, IEA based on THBD (Hsa)
- mthf-1 (putative methylenetetrahydrofolate reductase (NADPH)): implicated via orthology, IEA based on MTHFR (Hsa)
- pbs-1 (Proteasome subunit beta): implicated via orthology, IEA based on PSMB9 (Hsa)
- haf-8 (HAlF transporter (PGP related)): implicated via orthology, IEA based on TAP1 (Hsa), TAP2 (Hsa)
- acn-1 (Inactive angiotensin-converting enzyme-related protein): implicated via orthology, IEA based on ACE (Hsa)
- haf-7 (HAlF transporter (PGP related)): implicated via orthology, IEA based on TAP1 (Hsa), TAP2 (Hsa)
- pik-1 (Pelle-like serine/threonine-protein kinase pik-1): implicated via orthology, IEA based on IRAK1 (Hsa)
- rbr-2 (Lysine-specific demethylase rbr-2): implicated via orthology, IEA based on KDM5A (Hsa)
- anoh-1 (Anoctamin): implicated via orthology, IEA based on ANO6 (Hsa)

Identifier: DOID:7147
Synonyms: ankylosing spondylarthritides; ankylosing spondylarthritis; ankylosing spondyloarthritides; ankylosing spondyloarthritis; Bechterew's disease; Bechterew Disease
Parent terms: is a autoimmune disease of musculoskeletal system; is a ankylosis; is a primary immunodeficiency disease; is a spondylitis; is a arthritis
